fetal akinesia deformation sequence 1
Homo sapiens, GenCC gene-disease validity submissions

Identifier: MONDO:0100101

Genes (10):
- MYOD1 (myogenic differentiation 1): supportive (autosomal recessive, Orphanet) PMID:26733463
- MUSK (muscle associated receptor tyrosine kinase): strong (autosomal recessive, Labcorp Genetics (formerly Invitae)) PMID:8653786 PMID:25537362; supportive (autosomal recessive, Orphanet) PMID:25537362 PMID:25612909
- KIF21A (kinesin family member 21A): supportive (autosomal recessive, Orphanet) PMID:34740919
- SLC18A3 (solute carrier family 18 member A3): supportive (autosomal recessive, Orphanet) PMID:31059209
- NUP88 (nucleoporin 88): supportive (autosomal recessive, Orphanet) PMID:30543681
- GLDN (gliomedin): supportive (autosomal recessive, Orphanet) PMID:32812332
- MAGEL2 (MAGE family member L2): supportive (autosomal recessive, Orphanet) PMID:26365340
- DOK7 (docking protein 7): supportive (autosomal recessive, Orphanet) PMID:19261599
- TUBA1A (tubulin alpha 1a): supportive (autosomal recessive, Orphanet) PMID:35686685
- RAPSN (receptor associated protein of the synapse): supportive (autosomal recessive, Orphanet) PMID:18179903
